GO term: substantia nigra development
Species: Homo sapiens
Database: Gene Ontology annotations
Description: The progression of the substantia nigra over time from its initial formation until its mature state. The substantia nigra is the layer of gray substance that separates the posterior parts of the cerebral peduncles (tegmentum mesencephali) from the anterior parts; it normally includes a posterior compact part with many pigmented cells (pars compacta) and an anterior reticular part whose cells contain little pigment (pars reticularis).
Identifier: GO:0021762
Parent terms: is a neural nucleus development; part of midbrain development
Aspect: biological process
Evidence codes: HEP high-throughput expression pattern

Genes annotated directly (44):
- YWHAQ (tyrosine 3-monooxygenase/tryptophan 5-monooxygenase activation protein theta): involved in, HEP PMID:22926577
- S100A1 (S100 calcium binding protein A1): involved in, HEP PMID:22926577
- CALM2 (calmodulin 2): involved in, HEP PMID:22926577
- SEC16A (SEC16 homolog A, endoplasmic reticulum export factor): involved in, HEP PMID:22926577
- PLP1 (proteolipid protein 1): involved in, HEP PMID:22926577
- DYNLL1 (dynein light chain LC8-type 1): involved in, HEP PMID:22926577
- PADI2 (peptidyl arginine deiminase 2): involved in, HEP PMID:22926577
- CCDC14 (coiled-coil domain containing 14): involved in, HEP PMID:22926577
- SYPL2 (synaptophysin like 2): involved in, HEP PMID:22926577
- COX6B1 (cytochrome c oxidase subunit 6B1): involved in, HEP PMID:22926577
- LDHA (lactate dehydrogenase A): involved in, HEP PMID:22926577
- GLUD1 (glutamate dehydrogenase 1): involved in, HEP PMID:22926577
- MAPKAP1 (MAPK associated protein 1): involved in, HEP PMID:22926577
- MAG (myelin associated glycoprotein): involved in, HEP PMID:22926577
- CASP5 (caspase 5): involved in, HEP PMID:22926577
- BASP1 (brain abundant membrane attached signal protein 1): involved in, HEP PMID:22926577
- ATP5PF (ATP synthase peripheral stalk subunit F6): involved in, HEP PMID:22926577
- SUDS3 (SIN3A corepressor complex component SDS3): involved in, HEP PMID:22926577
- G6PD (glucose-6-phosphate dehydrogenase): involved in, HEP PMID:22926577
- RHOA (ras homolog family member A): involved in, HEP PMID:22926577
- CDC42 (cell division cycle 42): involved in, HEP PMID:22926577
- NDRG2 (NDRG family member 2): involved in, HEP PMID:22926577
- CALM1 (calmodulin 1): involved in, HEP PMID:22926577
- CNP (2',3'-cyclic nucleotide 3' phosphodiesterase): involved in, HEP PMID:22926577
- POTEE (POTE ankyrin domain family member E): involved in, HEP PMID:22926577
- YWHAE (tyrosine 3-monooxygenase/tryptophan 5-monooxygenase activation protein epsilon): involved in, HEP PMID:22926577
- ATP5PB (ATP synthase peripheral stalk-membrane subunit b): involved in, HEP PMID:22926577
- ACTB (actin beta): involved in, HEP PMID:22926577
- ZNF430 (zinc finger protein 430): involved in, HEP PMID:22926577
- ZNF148 (zinc finger protein 148): involved in, HEP PMID:22926577
- YWHAH (tyrosine 3-monooxygenase/tryptophan 5-monooxygenase activation protein eta): involved in, HEP PMID:22926577
- SIRT2 (sirtuin 2): involved in, HEP PMID:22926577
- NDUFS3 (NADH:ubiquinone oxidoreductase core subunit S3): involved in, HEP PMID:22926577
- TTBK1 (tau tubulin kinase 1): involved in, HEP PMID:22926577
- H2BC12L (H2B clustered histone 12 like): involved in, HEP PMID:22926577
- CALM3 (calmodulin 3): involved in, HEP PMID:22926577
- CKB (creatine kinase B): involved in, HEP PMID:22926577
- SYNGR3 (synaptogyrin 3): involved in, HEP PMID:22926577
- MAOB (monoamine oxidase B): involved in, HEP PMID:22926577
- HSPA5 (heat shock protein family A (Hsp70) member 5): involved in, HEP PMID:22926577
- FGF9 (fibroblast growth factor 9): involved in, HEP PMID:22926577
- RAD1 (RAD1 checkpoint DNA exonuclease): involved in, HEP PMID:22926577
- INA (internexin neuronal intermediate filament protein alpha): involved in, HEP PMID:22926577
- GNB4 (G protein subunit beta 4): involved in, HEP PMID:22926577
